# HELT (helt bHLH transcription factor)

Organism: Homo sapiens
Source: ChEA3 tissue library, all tissues
Content: genes co-expressed with the factor in samples of this tissue

Co-expressed genes (300):
ASCL1 PAX3 TLE1 CKB DLL1 JAG1 RP11-56B16.1 DLL3 RP4-682C21.2 RP11-576C2.1 COLGALT2 SDHCP4 CNTN6 ZNF474 POU5F1P4 TMSB10P2 ANXA2P1 CTD-2060C23.1 C16orf78 TCF12 BFSP2 CTC-459F4.6 RP11-475E11.2 TENM3 CRB1
DLX1 TBCD RP3-520B18.1 ARMH4 CTD-2542C24.3 STK38L RP11-115M14.1 LMO1 SMIM17 RP11-430C7.2 CTD-2027I19.2 RCN2 RP11-472F14.4 BTF3P12 WDR88 HNRNPA1P5 AVPR1B TET1P1 PCDHA11 AC126544.4 TMEM132D XPNPEP1 C4orf46 SLC38A12 GADD45G
QRSL1P3 RP11-350D17.3 CAB39L PCDHB6 UBE2E3 ZNF385D ZFP1 PP2D1 GRM2 SYT9 RP11-269G24.7 RP11-1070B7.2 ZNF749 KLHDC2 ZNF260 PHF6 ZC3H12C YIPF3 PFN2 HMGB1P14 B3GALNT2 WSCD1 MSI2 PCDHB2 TRUB1
ZNF610 MACROH2A2 SNX19P2 RP11-27I1.4 JAM3 PEX13 AMOTL2 FAUP2 CCNJ RP11-136I14.3 CLINT1 ZNF497 YME1L1 GHRH CYTH2 PDP1 PRPS1P2 HDAC2 HNRNPA1P29 USP11 KIF17 CTC-287O8.1 RP11-15K19.2 RP11-612J15.3 ZNF124
FAM86MP ENPP7P14 RPL18P10 ZIC3 STK33 RP11-155G14.5 NIN VN1R76P ELAVL2 RP11-1166P10.6 TRAM1L1 PCBP4 TUBB2BP1 RAB11FIP1P1 TMEM169 ZNF625-ZNF20 KLHDC8A ADAMTS7 MAT2B SNCAIP PRAMENP TRAPPC11 ZSCAN16 ZSWIM3 ZFYVE1
TNFAIP1 HES6 SPPL2B KRT18P7 TNRC18P2 CRMP1 CNOT4 CTC-493P15.2 RP11-927P21.9 NGLY1 MYO1B DDX5 LIG3 RPL7AP6 QRICH2 KIF19 RP11-777B9.4 RP11-228M15.1 NIPSNAP1 AASDHPPT ZNF594 TSSK3 LMO7DN RP11-598P20.3 FRMD4B
DNAJC18 MINDY1 HUS1 MCCC2 SPAG9 AKR1A1 NCBP1 SEC23B CHRFAM7A ZZZ3 DLX2 LRRC8D MTMR8 RP11-723O4.6 CIBAR1P1 RP11-156P1.2 TTC33 DDB1 TMEM108 TYW1B CYP51A1P1 THAP9 AFDN ENPP7P1 RFTN2
HNRNPA1P70 PTP4A1 ZBED5 RAF1 YWHAQP6 BNIP3P27 BRD8 RPL23AP34 DORIP1 MAP2 CHD7 ZSCAN23 SRGAP3 TP53BP1 PAOX SLC35A5 ZSCAN9 MRFAP1 AC011043.1 ZNF174 RNF180 RLIMP2 LRRC3B FBXO3 TMEM47
RP11-268I9.1 DENND6A AP3M1 MIP ZNF845 ATP5MC2P1 GSTA9P GTF2H1 TSG101 PHB1P19 E2F1 ACTR1A DNAJA1 ZNF620 CTD-2021A8.3 ZNF804A ADAMTS7P3 PAIP2 PEX12 BAZ2B AP3S2 RP11-255I10.1 FNDC3A TMEM260 BMS1P12
ST8SIA2 ZBTB17 COG4 XTBD1 ASLP1 SGCB DPYSL4 USP5 TUBE1 NIPA2 SNX17 RP11-80H18.3 ENPP7P4 JMJD7 ZNF132 HNRNPM TNPO3 ABCA11P KDM5B HGFAC GPR75-ASB3 BRAP VAX1 RND3 CABCOCO1
NOL10 EXTL3 CIBAR1 TAGLN3 RBM4 ZNF596 TMEM35A CH17-478G19.2 HDHD2 HNRNPA1P27 DNAJC27 TIGD7 CPSF6 TTC12 C1orf226 HDHD5 TMEM184C RP1-102E24.9 TRIM27 RP11-55K22.2 RP11-674I16.2 HNRNPRP1 WDR72 RHEBL1 EXOC2
ONECUT1 FAM86HP RPL12P28 RP11-1109M24.14 TMEM198 HNRNPA1P44 LZTS1 EIF4G2 GGACT NKAIN3 PCCB ZNF738 HNRNPA1 DESI2 ZFP69B CRNKL1 KLHL25 FAM86C1P RCL1 RGPD1 ZNF222 PDZK1P1 PIP5K1B SMARCC2 RANBP10
